# hsa-miR-423-3p

Organism: Homo sapiens
Source: Harmonizome dataset MiRTarBase microRNA Targets
Set type: microRNA
Association: target gene-microRNA associations from low-throughput or high-throughput microRNA targeting studies
Measurement: association by data aggregation

Genes (204):
MTHFR, C22orf42, RPP25L, FLOT2, CIP2A, PTPRK, HDLBP, LYPLA2, URB2, H3C4, SF3B1, SUCLG1, FBRSL1, ABHD12, AMMECR1L, TXLNA, MICALL1, NPTX2, SMC1A, TRPM2, GPS1, EIF3C, RANBP2, SMARCD2, MTA2,
PDCL, CEP78, DGCR6L, PELP1, ALAS1, MOGS, NUP58, SLC25A6, ILRUN, LSM4, RPL3, TLE1, RXRA, APPL1, MRPS18A, ATP5MK, TNPO3, PUS3, ADCY1, UQCRB, RBBP4, RAI14, MCMBP, FEM1A, ATP6V0D1,
ZNF503, DDX46, B4GALNT3, RPL4, EAF1, CDKN1A, KDELR1, RPLP1, FASN, CYFIP2, FAAP100, EWSR1, UBE2J2, EIF4B, RPL26, KIAA1671, HNRNPA0, POLR3H, ATXN7, PSMD1, SH2B1, CNOT1, ETF1, ESRRA, QPRT,
KDSR, WIZ, AGO1, DPYSL3, IRAK1, PABPC1, KIAA0319L, NUP210, CDK7, POLR2L, NSD2, LARP4, UPF1, SLC71A1, HOXD13, RRP1, SCML2, MT-CYB, ARFGAP1, SF3B3, ARHGEF2, SMARCA2, ZNF420, SHMT2, APP,
AKT2, FLII, CHCHD3, LARP1B, PKM, RNF185, YWHAQ, PFKL, NDE1, COPA, MAP3K1, SPTBN1, LYPD1, FBXL19, IRGQ, EIF5A, FADS2, NTN1, UBE4B, NUDT2, HGS, SELENON, POM121, COMMD9, EEF1A1,
CALR, RPS2, SRPRA, MYB, C1orf56, KIF2C, SLC11A2, TMEM9B, TAGLN2, RBM15B, KIDINS220, SAC3D1, SZT2, RBSN, ZNF561, SRSF1, ZC3H4, XRCC6, GCN1, LRR1, HNRNPUL1, TBCE, EIF3B, PTCD2, RNF213,
ZFYVE27, RTCB, SLC25A15, SPEN, INCENP, TENT4A, IGF2R, SET, KIF1A, PSMD8, IER3IP1, PML, REEP2, AP2M1, H1-0, BAZ1B, ROBO1, FRMD4A, NAA10, PUM1, SLC30A6, NARF, PPP2R1B, PPAN, METTL16,
GLDC, DDX56, HLA-C, MAPK3, FOXJ2, PTMS, HSPA1B, ATP8B2, CCNT2, MIB2, MRPL12, MRFAP1, NPEPPS, NT5DC2, WNK1, SF3B4, ZNF324, LRRC8B, NUBP1, RAP2C, NACC2, KLHL15, PEPD, STOML2, MCM2,
YIPF5, TATDN2, PSMB5, LURAP1

Link: http://mirtarbase.mbc.nctu.edu.tw/php/detail.php?mirtid=MIRT000589
